cardiac septum development
Homo sapiens, Gene Ontology annotations

The progression of a cardiac septum over time, from its initial formation to the mature structure.

Identifier: GO:0003279
Synonyms: heart septum development
Parent terms: is a animal gross anatomical part developmental process; part of cardiac chamber development
Child terms with annotated genes: ventricular septum development (49); atrial septum development (18); cardiac septum cell differentiation (3); cardiac septum morphogenesis (54)
Aspect: biological process
Evidence codes: IEA electronic annotation; ISS sequence or structural similarity; TAS traceable author statement

Genes annotated directly (5):
- SMAD4 (SMAD family member 4): involved in, IEA
- TBX20 (T-box transcription factor 20): involved in, ISS; IEA
- GATA4 (GATA binding protein 4): involved in, IEA
- BMP4 (bone morphogenetic protein 4): involved in, TAS PMID:18076106
- CRELD1 (CRELD disulfide isomerase 1): involved in, TAS PMID:18076106

Further genes annotated to more specific terms (66):
NOG, NOTCH2, ANK2, TBX2, NOTCH1, HEYL, PAX8, MAML1, DAND5, FGFR2, SLIT2, PARVA, ID2, NRP1, NKX2-5, TBX1, CITED2, SEMA3C, APLNR, FGF8, ZFPM2, BMPR2, TBX5, TGFBR1, SOX4,
BMP5, MDM4, PDE2A, ROBO1, GATA6, BMP7, GJA5, TGFBR2, ROBO2, NRP2, SOX11, ACVR1, LRP2, HECTD1, HEY1, RBPJ, ISL1, SMAD6, HES1, WNT11, PROX1, NOS3, TGFBR3, BMPR1A, SALL1,
JAG1, MIR17HG, MATR3, ADAMTS19, STRA6, TGFB2, ENG, NPHP3, SLIT3, GATA3, WNT5A, MIR1-1, HAND1, HEY2, ZFPM1, SMAD7
